# FOXA1 (forkhead box A1) (part 8 of 12)

Organism: Homo sapiens
Source: UniBind robust binding sites
Method: ChIP-seq peaks with a well-placed motif match, within 1000 bases of a transcription start site; from most of the collection's experiments

Genes with a site, most supported first, continued:
CSRP2, ZC3H11D, ENSG00000289384, POC1B-GALNT4, LINC02823, ENSG00000205056, AC012464.2, LOC105369911, MIR7844, GOLGA2P5, AC084398.2, AC068643.1, CASC18, AC126177.3, ANKRD13A, ENSG00000280426, AC007546.1, ARPC3, RAD9B, ENSG00000278993, HECTD4, PTPN11, AC009803.2, LOC124900323, MAP1LC3B2,
PEBP1, AC026367.3, ACADS, CFAP251, VPS33A, ENSG00000256861, ZNF664, ENSG00000274874, NCOR2, ENSG00000256128, LINC02372, LOC105370061, ADGRD1, AC073578.2, MMP17, ENSG00000279640, ENSG00000279113, ENSG00000279704, LOC124903064, ENSG00000279065, ENSG00000289217, MTCO3P2, ATP8A2, RNF6, AL138966.2,
AL136439.1, URAD, AL354674.1, AL161893.1, AL353648.1, ENSG00000215515, ENSG00000228825, ENSG00000229928, ENSG00000233821, ENOX1, AL162713.1, ENSG00000280060, SMIM2-AS1, ENSG00000237585, SNORA31B, ENSG00000229303, ENSG00000273541, ST13P4, TMEM272, ENSG00000285444, ENSG00000271190, DIAPH3-AS1, LINC00434, KLF12, ENSG00000281167,
TBC1D4, UCHL3, LMO7-AS1, LINC00561, KCTD12, AC000403.1, RPL7P44, AC001226.1, SCEL, CCT5P2, ENSG00000228074, GPC5, MIR548AS, AL160159.1, LINC00391, DNAJC3-DT, AL442067.1, ENSG00000203441, ENSG00000234168, ENSG00000214051, EFNB2, ENSG00000289901, PRECSIT, ANKRD10, PROZ,
CUL4A, MIR4502, AL512310.2, TTC5, AL356019.1, EGILA, RNASE6, LOC101929718, MIR6717, AC243972.1, TRAV3, TRAV20, TRAV21, TRAV24, TRDD1, TRDD2, TRAJ57, TRAJ56, TRAJ39, TRAJ38, TRAJ32, ENSG00000259003, MRPL52, C14orf93, PSMB5,
CIROP, ENSG00000270433, MYH7, ZFHX2, MDP1, ENSG00000260669, TGM1, RABGGTA, AL096870.6, AL096870.8, DHRS1, AL161663.2, ENSG00000287481, ENSG00000257523, ENSG00000258107, RNU6-1234P, MIR624, ARHGAP5, AL161665.2, RNU6-1261P, BAZ1A-AS1, SEPTIN7P1, SFTA3, LOC105370455, GEMIN2,
PNN, LOC100533628, AL110505.1, AL139099.1, KLHDC1, RN7SL452P, FRMD6, RNU6-301P, ENSG00000258694, GNPNAT1, GNPNAT1-DT, CDKN3, GCH1, ATG14, ACTR10, PCNX4, PCNX4-DT, ENSG00000258952, CDC50B, KCNH5, ENSG00000259093, AL049869.2, ENSG00000289290, ENSG00000258796, PIGH,
ENSG00000258477, AL133445.2, LOC124900353, RPL7AP6, AC004974.1, AC004828.1, ENSG00000176043, ACOT6, AC006146.1, AC013451.2, DLST, ESRRB, ENSG00000258566, CIPC, ENSG00000259164, TMED8, SAMD15, ENSG00000259167, SNORA79, ENSG00000258718, ENSG00000259035, LINC02328, SPATA7, PSMC1, RPL21P11,
ENSG00000287663, PPP4R3A, AL122023.1, SERPINA10, ENSG00000258805, MIR3173, LINC02299, AL158800.1, ENSG00000235785, ENSG00000275161, SNORD113-3, SNORD114-17, LOC124903422, ENSG00000258404, ENSG00000259515, TNFAIP2, EIF5, CRIP2, IGHV3-22, IGHV4-28, IGHV4-30-2, IGHV3-42, ENSG00000254134, ENSG00000214265, SNURF,
AC104002.2, ENSG00000215296, HNRNPA1P45, ENSG00000261635, FSIP1, LOC105370941, ENSG00000259288, RHOV, ENSG00000274798, ENSG00000260282, EPB42, ENSG00000259595, EID1, ENSG00000259602, AC022306.2, MAPK6, LEO1, ENSG00000260618, PIGB, PIGBOS1, CCPG1, PIERCE2, LINC03065, TCF12, HNRNPA3P11,
AC012653.2, ENSG00000289948, ENSG00000182625, CCNB2, RPL21P117, RPS10P22, LOC107984784, TLN2-AS2, AC079328.2, AC007950.1, USP3-AS1, SNX1, AC013553.3, AC013553.4, SKOR1, ENSG00000260007, MIR4312, KIF23, KIF23-AS1, RNU6-745P, CD276, AC090826.2, SEMA7A, ENSG00000260103, EDC3,
ULK3, LOC124900369, PTPN9, UBE2Q2, ETFA, LINGO1-AS1, RASGRF1, AC087761.1, ARNT2-DT, ARNT2, STARD5, CPEB1, AC103876.1, ENSG00000259244, LOC124900361, RNU6-796P, ENSG00000261549, MIR6766, POLG, POLG-DT, MIR5009, AP3S2, AC087284.1, NGRN, ENSG00000275674,
MCTP2, ENSG00000280304, AC087477.3, LINC02253, AC015712.7, SELENOS, POLR3K, SNRNP25, DECR2, ENSG00000282907, TPSP2, UNKL, MSRB1, E4F1, RNPS1, RPS16P7, CCNF, SRRM2-AS1, ENSG00000289281, SLX4, DNAJA3, AC012676.3, HMOX2, NMRAL1, ENSG00000261442,
NUDT16L1, DNAAF8, ANKS3, ENSG00000266994, AC027277.1, LINC01290, NUBP1, ENSG00000289073, BCAR4, PDXDC1, AC009152.3, ARL6IP1, ENSG00000260342, ENSG00000279747, UMOD, PDZD9, SCNN1B, AC008731.1, AC109449.1, AC002551.1, XPO6, SULT1A2, MVP, HIRIP3, INO80E,
ALDOA, AC093512.1, CD2BP2, ENSG00000260219, RNF40, CFAP119, CTF1, ZNF668, VKORC1, ENSG00000261239, ENSG00000280376, ENSG00000240793, AC026470.3, LOC105371240, RNU6-257P, SYNAGE, AC027348.1, ENSG00000259843, NKD1, SOD1P2, LINC02140, LOC105371272, AC106738.1, ENSG00000228695, CES1P1,
AC009102.1, DRC7, RPS15AP34, CES4A, ENKD1, C16orf86, CENPT, LCAT, DUS2, DDX28, SLC7A6OS, PRMT7, CDH3, HAS3, CYB5B, ST3GAL2, ENSG00000289937, ZFHX3-AS1, ENSG00000260797, NUDT7, AC009159.2, LINC01229, AC092130.1, LINC01227, ATMIN,
AC009148.1, COTL1, USP10, AC136285.2, AC010531.7, FBXO31, CA5A, BANP, TRAPPC2L, SPATA2L, OR1A1, CAMTA2, ENSG00000262678, LOC124903903, TXNDC17, KIAA0753, AC004706.1, ENSG00000262990, DVL2, GLP2R, SCO1, ADPRM, MYOCD-AS1, AC013248.1, LOC124903931,
ENSG00000279660, AC005703.2, TTC19, CENPV, RAI1, AC107982.2, KCNJ12, LINC02693, ENSG00000266673, UBBP4, LGALS9, RPS29P22, GIT1, ENSG00000264435, GOSR1, ENSG00000290928, RHBDL3, C17orf75, PSMD11, AC005899.8, AC024614.2, CCT6B, ZNF830, ENSG00000266981, AP2B1,
GAS2L2, EPOP, PSMB3, STARD3, ORMDL3, MED24, RARA-AS1, KRTAP1-3, KRTAP2-3, AC125257.2, KCNH4, AC099811.4, STAT5B, NAGLU, ENSG00000266929, PLEKHH3, AOC4P, SLC25A39, ITGA2B, MAP3K14, AC002558.2, CDC27, AC040934.1, NPEPPS, AC015674.1,
AC018521.3, CDK5RAP3, HOXB8, PRAC1, MIR3185, PHB1, AC006487.2, NXPH3, SAMD14, H1-9P, ACSF2, AC021491.4, AC005920.2, ENSG00000263252, AC007485.1, AC106858.1, MRPS23, ENSG00000279207, RNFT1, RNFT1-DT, APPBP2, ENSG00000259349, ENSG00000289293, RPL36AP47, AC005821.2,
AC005828.5, ENSG00000270587, LIMD2, SMARCD2, SMURF2, LRRC37A3, ENSG00000264630, AC110921.1, RN7SL622P, SLC16A6, ENSG00000267471, ENSG00000265469, AC087289.5, SNHG16, AC015802.4, SNORD1C, AC111182.2, ENSG00000279886, SCAT1, RNU6-638P, USP36, AC022966.2, AC087741.2, NPTX1, FAAP100,
AC132872.1, CYBC1, AC132938.6, TBCD, AP005328.1, AP005136.3, MYOM1, MYL12B, RN7SL39P, ZBTB14, ENSG00000279885, AP001094.2, AP005899.1, LINC02856, MIR7153, LOC100533852, ENSG00000267076, ENSG00000280302, ENSG00000289550, ENSG00000267199, LDLRAD4, ENSG00000267324, GREB1L, ABHD3, MIB1,
RPS4XP18, RMC1, ANKRD29, ENSG00000243925, DSC2, DSC1, ENSG00000289619, ENSG00000280406, AC090229.1, RMP24, ENSG00000278986, ELP2, SLC39A6, ENSG00000288917, MOCOS, COSMOC, FHOD3, SETBP1-DT, SLC14A1, CTIF, ACAA2, ENSG00000267591, CXXC1, ENSG00000264296, ENSG00000267209,
RELCH, SERPINB7, ENSG00000289724, AC090358.1, MIR5011, ENSG00000266304, FBXO15, ZNF407-AS1, AC087399.1, FGF22, CIRBP-AS1, PLK5, AC027307.1, KLF16, DOT1L, LMNB2, MIR7850, TLE5, SMIM24, DOHH, TICAM1, DUS3L, CLPP, AC011491.3, PNPLA6,
CAMSAP3, AC011511.3, AC011472.4, DOCK6, PLPPR2, ECSIT, ZNF136, MAST1, GADD45GIP1, LYL1, C19orf67, ADGRE5, NOTCH3, IFI30, FKBP8, UPF1, RFXANK, BORCS8, ENSG00000213985, BNIP3P19, ZNF430, RPL36AP51, ZNF429, VN1R87P, ENSG00000290058,
AC008738.5, ENSG00000257074, ZNF599, ENSG00000269037, ENSG00000269303, FXYD3, ENSG00000221857, FXYD1, ENSG00000279619, HAMP, FFAR1, MRPS12, ENSG00000269547, ITPKC, POU2F2, ENSG00000254887, ENSG00000213904, CEACAM1, PSG8-AS1, AC005392.3, ZNF155, ZNF224, CEACAM20, CEACAM22P, ENSG00000288773,
ENSG00000267348, TRAPPC6A, CRX, SULT2A1, SPHK2, FUT1, ENSG00000269009, MIR6799, PTOV1-AS1, ENSG00000287001, MYH14, KLK2, KLKP1, LIM2, FPR3, ZNF841, ZNF528, ZNF528-AS1, ZNF320, AC010328.1, ZNF813, ENSG00000269842, VN1R104P, ENSG00000235681, SYT5,
TMEM86B, ENSG00000279063, ZNF628, ENSG00000269859, FIZ1, SMIM17, ZIK1, ZNF530, ZNF274, A1BG, ENSG00000252211, ZNF446, AC012313.7, TRIM28, AC105393.2, AC018685.3, ENSG00000235665, AC093904.1, ENSG00000243491, KLF11, AC104794.2, AC092687.1, AC073062.1, AC011897.1, RAD51AP2,
SMC6, GEN1, LOC124900534, RHOB, ENSG00000290108, HS1BP3, WDCP, PFN4, FAM228A, NCOA1, SELENOI, SNORD53B, AC105398.1, SNORA10B, LINC00486, PRKD3-DT, AC007391.3, RPL7P12, AC018693.1, AC007684.2, LINC01819, DYNC2LI1, ENSG00000276048, SIX3, SIX3-AS1,
CRIPT, AC073283.1, ENSG00000273269, U6, ENSG00000225842, PSME4, LOC100129434, ENSG00000233891, AC092155.1, LINC01873, C1D, CNRIP1, ARHGAP25, RN7SL604P, ANKRD53, AC007878.1, FBXO41, ALMS1, ENSG00000285068, ENSG00000264324, WDR54, ENSG00000159239, C2orf81, LBX2, LBX2-AS1,
AC005041.3, ENSG00000226247, GCFC2, AC005034.6, MTND4P25, DNAH6, TCF7L1, CAPG, RNF181, ENSG00000288858, ENSG00000266931, ANAPC1P2, DBF4P3, KRCC1, ENSG00000231331, ENSG00000232594, SNRNP200, ENSG00000235734, VWA3B, AC079447.1, C2orf15, EIF5B, CREG2, AC093894.1, IL1R1-AS1,
MIR4772, SLC9A4, LOC105373525, TGFBRAP1, RPL27AP4, CCDC138, DBF4P2, MERTK, AC092645.2, ENSG00000237753, XIAPP3, AC110769.1, RPSAP23, ENSG00000227291, TMEM37, RPL27P7, BIN1, LIMS2, ARHGEF4, ARHGEF4-AS1, LOC100420006, NBEAP2, RN7SKP103, ENSG00000237939, LINC01853,
QTMAN-AS1, ENSG00000275372, ACVR2A, AC104777.2, LINC01920, RN7SL124P, ENSG00000234272, STAM2, AC079790.2, AC012066.2, AC096589.1, MARCHF7, AC009961.1, ENSG00000280105, ENSG00000237844, RN7SKP152, B3GALT1-AS1, ENSG00000238259, PHOSPHO2, ENSG00000213981, LINC01305, ENSG00000289349, HOXD9, ENSG00000237380, IFT70B,
ENSG00000237655, AC093639.1, SLC40A1, INPP1, STAT4-AS1, ENSG00000226242, ENSG00000232658, AC068135.2, LINC01821, LOC100419812, ENSG00000203435, MARS2, PLCL1, SGO2, ENSG00000232994, AC009498.1, AC007383.3, ATP5POP1, VWC2L, AC092844.1, ENSG00000216721, AAMP, IHH, PTPRN, SPEGNB,
CCDC195, SLC19A4P, AC009410.1, LOC124906135, TRIP12, RNU6-613P, AC009407.1, AC017104.1, DIS3L2, AC019130.1, ENSG00000204121, AC068134.2, ENSG00000178836, AC005538.3, SPP2, ENSG00000289261, AC124861.1, ENSG00000219159, MAB21L4, CSNK2A1, SNPH, SDCBP2-AS1, SIRPG-AS1, SIRPG, ENSG00000232528,
TGM3, SNRPB, SNORD110, SNORA51, GNRH2, DDRGK1, ADRA1D, AL139350.1, CHGB, AL353612.1, LOC128706665, MIR6870, AL050320.1, RNU6-115P, SNRPB2, AL034428.1, PCSK2, AL359511.3, RRBP1, ENSG00000212555, AL121761.1, ENSG00000279164, GZF1, CST3, AL031673.1,
ENSG00000226465, ENSG00000289492, XKR7, C20orf203, RPL12P3, ITCH, ENSG00000289720, MAP1LC3A, MYH7B, GSS, EDEM2, MIR1289-1, RNU6-937P, AL023803.2, ENSG00000235088, LOC101927159, RN7SL666P, RNU6-1251P, L3MBTL1, ENSG00000215467, MYBL2, FITM2, HNF4A-AS1, ENSG00000215452, NCOA3,
ADNP-AS1, MOCS3, AL031674.1, ENSG00000236352, AL133232.1, ANKRD60, APCDD1L-DT, STX16-NPEPL1, ENSG00000225806, ZNF831, PHACTR3, ENSG00000130703, ADRM1, ENSG00000233838, TCFL5, ENSG00000225978, HAR1B, ENSG00000274915, EEF1A2, AP000962.3, CHODL, RNU6-772P, NCAM2, LINC01692, ADAMTS1,
ADAMTS5, ENSG00000215326, AJ006995.1, KRTAP23-1, TIAM1, MIS18A-AS1, URB1, ENSG00000256073, SYNJ1, PAXBP1-AS1, EPCIP-AS1, ENSG00000223799, IL10RB, ENSG00000288711, AF015720.1, VPS26C, AP001412.1, AP001407.1, KCNJ6, ETS2, ENSG00000238141, DSCAM, ENSG00000280109, MX1, LOC124900472,
AP001615.1, PKNOX1, HSF2BP, RRP1B, ENSG00000289546, LOC124905068, MTND5P1, KRTAP10-4, ENSG00000289144, SLX9, LINC01547, COL18A1, AP001469.1, ENSG00000253691, AC006946.2, ENSG00000203416, ENSG00000232305, ENSG00000271275, UFD1-AS1, C22orf39, KLHL22, CRKL, LZTR1, AC002470.1, THAP7,
TUBA3GP, HIC2, CCDC116, AP000553.9, ENSG00000253242, IGLV3-22, AP000345.2, TPST2, MIR548J, LINC02554, MIR3199-1, MIR3199-2, EWSR1, THOC5, SEC14L4, ENSG00000275307, Z99755.2, MTCO2P20, MTCO1P20, IFT27, ELFN2, ANKRD54, EIF3L, PLA2G6, ENSG00000286440,
NPTXR, AL031590.1, RBX1, L3MBTL2, ZC3H7B, CCDC134, A4GALT, TTLL12, RTL6, PRR5-ARHGAP8, CELSR1, ENSG00000288754, BX284656.2, AL008720.1, Z97192.4, ZBED4, PIM3, HDAC10, ENSG00000251322, RPS8P6, OGG1, TTLL3, FANCD2, LINC00852, ENSG00000224771,
TAMM41, ENSG00000251038, ENSG00000231362, RBSN, ENSG00000289750, PLCL2, EFHB, RAB5A, ZNF385D-AS1, RNA5SP125, ENSG00000275227, ENSG00000224237, GADL1, RPL31P18, FBXL2, LOC124909362, AC123023.1, RN7SKP227, CBX3P10, OXSR1, EXOG, ENSG00000270367, EEF1A1P24, RN7SKP58, CCDC13,
ENSG00000234617, ZNF445, ENSG00000186448, ENSG00000233509, CCRL2, CCR5AS, RTP3, TREX1, SLC25A20, AMT, UBA7, MIR6872, LOC101928965, C3orf18, AC097637.3, MIRLET7G, LINC02017, MIR548BB, PTPRG, RN7SL863P, ENSG00000214560, RPLP0P8, RPS12P6, AC132660.2, LOC124906345,
MIR4795, POU1F1, AC109129.1, LINC00879, AC091212.1, ENSG00000241305, ENSG00000252989, ENSG00000175841, CIP2A, RETNLB, MORC1, C3orf52, LINC02042, ENSG00000242770, ZDHHC23, AC093010.2, UPK1B, KPNA1, LOC107984000, ENSG00000239523, ENSG00000250174, OSBPL11, LINC02614, SLC41A3, ALDH1L1-AS2,
UROC1, TPRA1, MGLL, EEFSEC, ENSG00000243022, ACAD9, ALG1L2, ENSG00000249253, RNU6-678P, ENSG00000240006, CLDN18, PIK3CB, HLMR1, PLSCR2, ENSG00000243620, ENSG00000289451, LINC02032, GYG1, AC108751.4, EEF1A1P45, ENSG00000241985, LINC01214, ENSG00000244265, ENSG00000239265, P2RY13,
AC026347.1, SYPL1P1, SLC33A1, ENSG00000284952, LOC105374174, AC092944.3, RN7SKP46, GFM1, LXN, B3GALNT1, AC128685.1, RNU7-82P, LOC105374191, PDCD10, PHC3, MMACHCP1, NLGN1-AS1, AC008180.2, RNU6-681P, LOC105374235, USP13, ENSG00000238837, HRG, SNORA4, ENSG00000280270,
LOC124906319, LOC102724877, AC080129.1, LRRC15, DYNLT2B, TM4SF19-AS1, ZDHHC1P1, MIR4797, ENSG00000232832, ENSG00000251188, ATP5ME, MYL5, CTBP1, TACC3, NELFA, ENSG00000274693, FAM86EP, ENSG00000253917, MRFAP1, SH3TC1, RAF1P1, LINC02360, ENSG00000286280, KCNIP4-IT1, TBC1D19,
ENSG00000251438, ENSG00000248215, TLR10, TLR6, RNU6-32P, ENSG00000249216, PHOX2B, SLC30A9, AC097451.1, RNU6-931P, ENSG00000242262, USP46, NMU, AC068620.2, LINC02380, AC104790.1, LOC112268475, ENSG00000279464, UGT2A1, SULT1B1, CABS1, GRSF1, SLC4A4, AFP, CXCL1,
CXCL5, ENSG00000287037, PARM1, ENSG00000250560, CCDC158, RPL7P17, ENSG00000248408, PRDM8, PRDM8-AS1, ENSG00000284516, AC067942.4, SCD5, RPL3P13, HERC6, RN7SKP244, GPRIN3, AC097478.1, AC097478.2, AC097478.3, CCSER1, ENSG00000279013, DYNLL1P6, DDIT4L, DDIT4L-AS1, RPL21P49,
ENSG00000224207, NPNT, GIMD1, RPL34, RPL34-DT, MIR576, KRT19P3, MIR1243, MIR577, ENSG00000287290, SYNPO2, AC053545.1, LOC105377411, HSPA4L, ENSG00000251492, PCDH18, ENSG00000201533, TBC1D9-AS1, USP38-DT, ENSG00000273621, LSM6, ENSG00000279016, GATB, FHDC1, AC106865.2,
ENSG00000250910, LOC105377503, ENSG00000251244, GUCY1A1, GLRB, ENSG00000287226, AC093788.1, RPL21P51, AC080079.2, SPOCK3, ENSG00000289508, LINC02174, LINC02269, SPATA4, NEIL3, RNA5SP173, SLC25A4, SORBS2-AS1, SORBS2-AS2, RPSAP70, ENSG00000286388, ICE1, MED10, ENSG00000287031, AC025756.1,
ADCY2, NENFP3, MARCHF11, ENSG00000243538, LINC02223, ENSG00000213430, ENSG00000226432, AC113355.1, DROSHA, RPL5P14, C1QTNF3, UGT3A1, ENSG00000248651, LOC124900202, MROH2B, ENSG00000286656, ENSG00000289206, PAIP1, HCN1, PELO, ITGA1, FST, AC025175.1, ENSG00000240535, MIR5687,
DDX4, ENSG00000289152, LNCBRM, AC034234.1, ELOVL7, ENSG00000279985, ENSG00000248884, ENSG00000250387, PTCD2, ENSG00000272525, ARHGEF28, RNU6-1330P, ENSG00000250071, GCNT4, S100Z, CRHBP, SPZ1, ENSG00000236447, RPS23, HAPLN1, AC074131.1, POLR3G, MBLAC2, RNU4-90P, ENSG00000249776,
ENSG00000248528, SLF1, KIAA0825, AC008592.2, PCSK1, LINC00491, AC099520.2, LINC01950, ENSG00000286839, TMED7, TMED7-TICAM2, AP3S1, AC114311.1, HSD17B4, ZNF474, ENSG00000247311, PRDM6, PRDM6-AS1, AC109471.1, ALDH7A1, SELENOTP2, PRRC1, SLC12A2, SLC12A2-DT, ENSG00000279370,
VDAC1, AC008608.2, MACROH2A1, AC026691.1, IL9, KLHL3, MATR3, MZB1, SPATA24, CXXC5-AS1, ANKHD1, ANKHD1-DT, ANKHD1-EIF4EBP3, HARS2, HARS1, PCDHA2, PCDHB14, ENSG00000279983, AC005618.1, PCDHGA5, ARAP3, AC005753.1, RNF14, ENSG00000279130, SPINK1,
AFAP1L1, ARHGEF37, ENSG00000286331, ENSG00000254333, LINC01933, GARIN3, AC136424.2, AC008662.1, RPL21P59, FBLL1, EFCAB9, LOC105377727, ENSG00000254328, BNIP1, ENSG00000253172, LINC02995, AC091393.2, CPLX2, THOC3, CDHR2, GPRIN1, LINC01574, F12, ENSG00000248996, ENSG00000249849,
OR1X5P, ZNF354C, RNF130, RPS8P7, AC008443.4, SNORD96A, AL035696.1, ENSG00000230433, EXOC2, ENSG00000271727, MIR4645, ENSG00000270477, ENSG00000216657, FAM217A, TEX56P, AL136309.4, AL162718.1, RPP40, LYRM4-AS1, AL359643.2, LY86-AS1, AL031123.5, RREB1, SSR1, BMP6,
AL138885.2, RPL21P63, AL022724.2, ENSG00000237786, CD83, 5S_rRNA, STMND1, NUP153, ENSG00000272269, TPMT, AL512380.1, AL512380.2, DCDC2, RNU6-391P, GMNN, HFE, RPS10P1, H4C8, ENSG00000289447, AL121944.1, TRIM31, GTF2H4, ENSG00000288473, DDX39B-AS1, MIR4646,
ENSG00000204422, ENSG00000255552, NEU1, ENSG00000244255, PRRT1, HLA-DOB, HLA-DPB1, ZBTB22, ENSG00000231276, DAAM2, MOCS1, TUBBP9, RPL23P6, LINC00951, LOC105379699, MED20, ENSG00000288721, UBR2, CNPY3, ENSG00000287825, ABCC10, DLK2, RSPH9, AL109615.4, NFKBIE,
NUDT19P4, ENPP4, AL035701.1, PLA2G7, LOC105375082, EFHC1, RN7SKP256, ZNF451, BAG2, ENSG00000226803, AL136164.1, BCKDHB, RWDD2A, KRT18P64, RRAGD, MDN1, ENSG00000289988, ENSG00000219549, FUT9, FUT9-DT, NDUFAF4, NPM1P38, LIN28B, LIN28B-AS1, ENSG00000290011,
RNU6-117P, MIR587, ENSG00000272476, GPR6, ENSG00000286691, ENSG00000216723, FRK, TRAPPC3L, AL096854.1, ENSG00000277408, FABP7, TRMT11, ENSG00000217404, MTCL3, PTPRK, ENSG00000289190, EEF1DP5, L3MBTL3, LOC100421775, RBM11P1, ENSG00000223586, MIR548A2, MTFR2, MAP7-AS1, PEX7,
LOC124900217, ENSG00000217495, AL138916.1, STXBP5, AL031056.1, PPIL4, ULBP2, IYD, PLEKHG1, FBXO5, ENSG00000288520, RPL21P69, SLC22A3, AL109933.1, RN7SL366P, SFT2D1, LOC100289495, ENSG00000280057, RNASET2, UNC93A, LINC00242, MIR4644, FAM20C, PRKAR1B, MICALL2,
GNA12, RBAK, RBAK-RBAKDN, ENSG00000188365, AC093620.1, AC092171.4, SNORA80D, ZNF12, ENSG00000239696, CCNB2P1, LOC124901860, ENSG00000271253, ENSG00000226522, ITGB8, RN7SL542P, SNORD93, ABCE1P1, SPMIP4, AC010677.2, HOXA3, HOXA5, HOXA10, HOXA13, ENSG00000276609, AC005162.2,
LINC01176, AC006027.1, AC009262.1, RALA, STK17A, URGCP, PURB, AC073115.1, ENSG00000225507, LANCL2, VOPP1, ENSG00000249773, CHCHD2, LOC650226, GUSBP12, ENSG00000227986, ENSG00000276650, RABGEF1P1, ENSG00000271064, ENSG00000232546, RNU6-229P, TBL2, CCL26, STYXL1, MDH2,
LOC105375366, RNA5SP234, RPL10P11, SNRPBP1, HGF, RNA5SP235, AC000058.1, CALCR, ENSG00000225898, RNU6-1328P, RNU4-16P, PPP1R9A-AS1, MIR591, PDAP1, ZBED8L, ZNF655, ENSG00000272647, CYP3A5, CYP3A51P, MIR4658, NYAP1, AC092849.3, PCOLCE, CLDN15, ENSG00000228393,
ENSG00000235945, RNA5SP239, ENSG00000213310, PTPRZ1, ENSG00000223595, ENSG00000280347, PLXNA4, RNU6-92P, EXOC4, AC083870.1, MTPN, CHRM2, ZC3HAV1, ENSG00000285904, DENND11, TAS2R40, AC073342.2, OR2A5, OR2A7, NOBOX, AC006974.1, RN7SL521P, ZNF783, GIMAP4, GIMAP6,
EIF2AP3, AOC1, KCNH2, NOS3, AC093726.1, LOC105375589, LOC101927914, MIR153-2, DYNC2I1, ENSG00000254104, FBXO25, TDRP, ENSG00000275461, DEFA8P, PPP1R3B, ENSG00000260093, LONRF1, MICU3, ENSG00000289225, AC027117.1, ENSG00000270255, LPL, DMTN, BMP1, ENSG00000241026,
PPP3CC, AC087854.1, AC037459.4, ENSG00000284956, TNFRSF10C, AC107373.3, DOCK5, EBF2, AC011726.2, DPYSL2, PTK2B, RNU6-178P, BUD31P1, ENSG00000219491, ENSG00000233170, EIF4EBP1, AC087623.2, SIRLNT, AC104393.1, GOLGA7, IKBKB, SMIM19, AC103843.1, MIR4469, ENSG00000254673,
ENSG00000254687, ENSG00000236814, RPS20, SNORD54, ENSG00000253603, AC027698.1, LINC03133, CLVS1, CYP7B1, AC104232.3, AC084082.1, ADHFE1, ENSG00000285791, PREX2, AC011632.1, ZFAND1, CA13, ATP6V0D2, MMP16, PARAIL, COX6B1P6, PIP4P2, ENSG00000275386, INTS8, AP003117.2,
RPS2P33, MATN2, ENSG00000254112, ENSG00000285982, AP000428.1, RNU6-12P, TAF2, AP005717.2, DSCC1, MIR548AA1, MIR548D1, FER1L6, MIR4662B, MIR4662A, LOC105375743, AC131568.1, TMEM71, ZFAT-AS1, ENSG00000276140, ENSG00000277732, AC107375.1, LINC00051, TOP1MT, MAPK15, FBXL6,
SLC52A2, TMEM276, ZNF34, KANK1-AS1, DMRT1, ENSG00000224092, ENSG00000228322, RPS6P11, JAK2, GLDC, MAHAC, RPS3AP54, RN7SL123P, AL513412.1, AL583805.2, TYRP1, RNU6-246P, LINC03041, SAMM50P1, RNU6-264P, ENSG00000231909, AL353732.1, CDKN2A, LINC01239, TUSC1,
NDUFB6, B4GALT1, ENSG00000231991, OR13C6P, RECK, PAX5, ENSG00000232920, RNU6-677P, MYO5BP2, LINC01506, CEMIP2, GDA, LINC01504, ENSG00000278040, TLE1, ENSG00000288903, ENSG00000289123, AL158071.5, NOL8, ASPN, MIR4670, ALOX15P2, MIRLET7D, ENSG00000286850, CDC14B,
NANS, ENSG00000224001, RNF20, NIPSNAP3B, SLC44A1, AL451140.1, HSDL2, FAM225A, RNF183, ORM1, ENSG00000230284, LINC00474, TLR4, ENSG00000285082, C5, ZBTB26, SH2D3C, SWI5, GLE1, PKN3, LRRC8A, KYAT1, AL353803.4, UBE2V1P4, AL136141.1,
FAM78A, AL445645.1, SURF6, LOC105376314, PPP1R26, DKFZP434A062, ENSG00000198454, UAP1L1, MT-TF, MT-RNR1, CRLF2, CSF2RA, IL3RA, P2RY8, ARSD, MTCYBP12, GEMIN8, ACE2-DT, CLTRN, ZRSR2, LINC01456, PDHA1, EIF1AX, NR0B1, GK,
ENSG00000231542, USP9X, ENSG00000223714, CASK, ENSG00000228847, RPL19P20, ENSG00000270069, ENSG00000236751, VEZTP1, LOC791091, WAS, HDAC6, PCSK1N, TFE3, ENSG00000224556, EIF4A2P4, SMC1A, MTND1P31, ARHGEF9, ENSG00000225925, EFNB1, ITGB1BP2, PHKA1, AL022151.1, LOC124900498,
AL035427.1, ENSG00000224632, TCEAL8, TMSB15B, ENSG00000231728, ENSG00000288597, PWWP3B, TBC1D8B, VSIG1, GUCY2F, TMEM164, SEPTIN6, LAMP2, MEMO1P4, RUVBL2P1, ZNF280C, Z82195.3, HPRT1, MIR450A1, MIR450A2, MIR450B, ZNF449, ZNF75D, VGLL1, F9,
MIR505, LINC00632, TMEM185A, VMA21, AF274853.1, ZNF185, ENSG00000063587, FLNA, AC245140.3, ENSG00000238073, TRIM60P3Y, RBMY2MP, ENSG00000114374, ENSG00000286009, AL645608.7, AL390719.3, SCNN1D, GNB1-DT, AL513477.2, ARHGEF16, TP73, ENSG00000227589, ENSG00000231510, AL139823.1, LOC124900441,
MIR34AHG, LNCTAM34A, AL928921.1, CLSTN1, ENSG00000215909, KAZN-AS1, AGMAT, SPEN-AS1, AL137798.1, ATP13A2, ENSG00000288636, EMC1, VWA5B1, AL139254.1, CDA, DDOST, RPS15AP6, ENSG00000236936, LINC02596, LINC01635, TEX46, ENSG00000261326, ZNF436, ZNF436-AS1, MDS2,
RPL11, ELOA, MYOM3, SRRM1, CLIC4, AL031432.1, ENSG00000284657, AL033528.2, PDIK1L, ENSG00000289452, SMPDL3B, DNAJC8, MED18, SNORD99, SNORA44, ENSG00000277916, ENSG00000231251, MIR4420, ENSG00000215900, ENSG00000254553, ZBTB8B, S100PBP, GJB3, TFAP2E-AS1, AL139286.2,
THRAP3, MEAF6, CDCA8, ENSG00000214141, INPP5B, RRAGC, RRAGC-DT, RPL21P20, EXO5, ENSG00000238287, ENSG00000287743, MIR30C1, SVBP, RNU6-880P, ELOVL1, ENSG00000288772, IPO13, ENSG00000288573, SLC6A9, KLF17, RN7SL479P, SNORD38A, SNORD38B, TOE1, TMEM69,
AL604028.1, RPL6P1, TMEM275, MKNK1, EFCAB14-AS1, PDZK1IP1, FOXD2-AS1, ENSG00000290466, RPL21P25, ELAVL4-AS1, AL592182.1, MIR761, RN7SL788P, ENSG00000226147, ENSG00000236360, ENSG00000230138, TCEANC2, MIR4781, C8A, AL136985.2, AC099791.4, KANK4, AL357078.2, ENSG00000248458, IL12RB2,
RNU6-1031P, AL035412.1, LINC01758, SLC44A5, SNORD45A, AC092813.2, MIGA1, RNA5SP21, AL353651.1, ENSG00000288822, ENSG00000271576, RNU6-125P, ENSG00000289582, LRRC8D, ENSG00000229201, ENSG00000289544, MTF2, ENSG00000225297, LINC02790, BX005019.1, MIR137HG, LRRC39, ENSG00000224685, AC104506.1, OLFM3,
ENSG00000236085, AMY2B, VAV3-AS1, ENSG00000227832, ENSG00000283354, PRPF38B, GPSM2, AL356488.2, SCARNA2, ENSG00000251484, MYBPHL, GNAI3, ENSG00000290117, AL355990.2, KCNC4, KCNC4-DT, SLC16A4, CHIA, AL356387.1, ENSG00000232240, ENSG00000261595, SLC16A1, ENSG00000226419, RLIMP2, RPS15P1,
BCL2L15, AP4B1, SYT6, AL121999.1, TRIM33, ENSG00000236480, RN7SL420P, NBPF8, RNVU1-4, AC246680.1, ENSG00000234571, RNVU1-15, ENSG00000289565, OR13Z3P, LOC124904411, AC242988.1, APH1A, CTSS, BNIPL, TMOD4, PSMD4, AL589765.4, S100A10, TCHHL1, FLG2,
KPRP, SPRR2D, S100A9, S100A8, S100A14, RPS27, LTAP1, RNU6-239P, AQP10, TDRD10, SHE, ZBTB7B, EFNA4, EFNA4-EFNA3, ENTREP3, FDPS, SSR2, PAQR6, TMEM79, SMG5, GPATCH4, CRABP2, LINC01704, IFI16, CRP,
PFDN2, NIT1, MPZ, RNA5SP61, LOC124904671, AL391001.1, PRELID1P7, ENSG00000224358, ENSG00000203307, FAM78B, AL359962.3, CD247, RNA5SP66, KIFAP3, FMO1, ENSG00000233328, METTL13, PIGC, RNU6-693P, PRDX6, ENSG00000225591, DARS2, CENPL, RPL30P1, RPS26P12,
LOC100129734, AL137796.1, ENSG00000289432, ENSG00000234041, ENSG00000231905, LOC124900432, RNU5F-2P, FAM163A, ENSG00000231684, ENSG00000233537, LAMC1, ENSG00000290066, LINC01350, PLA2G4A, ENSG00000223847, LINC03121, CDC73, AL357793.2, AL353072.2, CFHR3, RPL24P5, LINC02789, AC097065.2, MROH3P, AC103925.1,
CSRP1-AS1, ENSG00000223774, LOC100420423, LOC124900426, KDM5B, CYB5R1, ENSG00000224671, BTG2, BTG2-DT, LINC00303, LRRN2, NFASC, CDK18, RAB29, SLC41A1, RAB7B, AL445493.2, CR2, AL590138.1, ENSG00000235182, RPS6KC1, RPL31P13, AL592402.1, LINC00538, ENSG00000283518,
ENSG00000225561, RNA5SP76, MIR215, MIR194-1, ENSG00000238042, TLR5, TP53BP2, ENSG00000288999, ENSG00000229742, ENSG00000286719, LINC01703, ENSG00000234478, STUM, ENSG00000228548, ITPKB-IT1, ENSG00000237193, IBA57-DT, TRIM11, H2AC25, H2BC26, RNF187, ENSG00000279306, RNA5SP18, ENSG00000183929, ENSG00000271399,
ENSG00000229840, TMEM78, ENSG00000288862, AL160004.1, RPS15P2, AL160408.5, AL160408.4, LINC02961, ENSG00000227236, ENSG00000235371, KRT18P32, TUBB8P6, ENSG00000277099, AL591686.1, LINC01347, ENSG00000224727, AL358177.1, SMYD3-AS1, RNU6-1283P, AL591848.3, LOC105373273, ENSG00000239395, ENSG00000226191, ENSG00000289367, OR2M4,
OR2T10, AL392083.1, LINC02662, AKR1C6P, AKR1C8, CALML5, IL15RA, SUV39H2, ITGA8, PTER, MIR511, ARL5B, AIFM1P1, LINC02643, MIR603, ENSG00000228667, ENSG00000289350, APBB1IP, ENSG00000237746, JCAD, ZEB1-AS1, KIF5B, EPC1-AS1, ENSG00000231245, ENSG00000227313,
AL590730.1, LOC124900298, AL157387.1, LINC00993, ENSG00000224920, ENSG00000225192, ZNF33CP, ZNF25, ZNF25-DT, LOC441666, ZNF37BP, SNORD3J, ENSG00000226790, CXCL12, EIF2AP4, RASSF4, ZNF22-AS1, ZNF22, RPS19P7, GLUD1P2, ENSG00000289299, ENSG00000231906, DRGX, HMGB1P50, ENSG00000279863,
ENSG00000226200, PRKG1, ENSG00000226557, LOC283045, MIR1296, ENSG00000235489, LRRTM3, ENSG00000237141, DNA2, AL513534.2, DDX21, ENSG00000235645, TYSND1, CDH23-AS1, VSIR, CHST3, AC016394.2, SYNPO2L-AS1, AL731575.1, DLG5, ENSG00000233871, ENSG00000228683, DYDC1, TSPAN14, SH2D4B,
ENSG00000278333, RPL7AP8, ENSG00000271880, ENSG00000272734, AL136982.7, AL157394.3, MIR4679-2, MIR4679-1, PPP1R3C, ENSG00000273497, IDE, ENSG00000237417, PDE6C, TBC1D12, ACSM6, AL136181.1, ENSG00000232875, MMS19, CNNM1, GOT1-DT, NKX2-3, CYP2C23P, ERLIN1, PHB1P9, BLOC1S2,
HIF1AN, SLF2, AL138762.1, AL133215.3, SEMA4G, MRPL43, TWNK, RNU2-43P, DPCD, NPM3, PITX3, SLC68A1, ENSG00000213061, PTGES3P4, AS3MT, CFAP58, CFAP58-DT, PTGES3P5, LINC02661, ADD3-AS1, ENSG00000237642, AL158212.5, ENSG00000225292, NRAP, TAF9BP2,
PNLIPRP2, AC023283.1, ENSG00000258114, EMX2OS, ENSG00000271343, AL391425.1, AC009988.1, HTRA1, ENSG00000232334, OAT, ENSG00000287997, ENSG00000224758, FUOM, B4GALNT4, HRAS, PIDD1, PNPLA2, AP006623.1, RNU6-1025P, ENSG00000229671, AC132217.1, TSSC4, ENSG00000276494, LOC101927708, OR51A9P
